# Caov-3

Organism: Homo sapiens
Source: Enrichr library DepMap WG CRISPR Screens Broad CellLines 2019
Set type: genes whose CRISPR knockout reduces the fitness of a cancer cell line
Resource: https://depmap.org/

Genes (278):
ABT1, ACTR5, ADAR, ADAT3, ADCYAP1R1, AEBP1, AGBL4, ALG12, ALG6, ALG8, ALX3, AP1G2, ARF1, ARF6, ARHGAP11A, ARHGEF7, ARL8B, ASF1B, ATIC, ATP5PB, ATP6V0D1, ATXN7L3, BAK1, BOLA2, BRAT1,
BRD2, BTAF1, C19orf25, CAND1, CARM1, CCDC144A, CCDC144NL, CCDC51, CCNC, CCP110, CD101, CEP152, CHST8, CHTF18, CHTOP, CILK1, CIT, CKS1B, CLDN19, CNEP1R1, COA5, COL9A1, COX10, CPAMD8, CREBBP,
CTC1, CTDNEP1, CTU1, CWC25, CYB5R4, CYP4F11, DBNL, DCPS, DDI2, DDX19B, DEFB115, DEXI, DHX29, DMRTA2, DPH1, DPH2, DPPA5, DSCC1, E2F1, ECM1, EED, EFHC1, EGLN1, ELOVL1, ELP4,
EPS8L3, FAAP24, FBXW11, FCGR1BP, FFAR2, FH, FIG4, FIGNL1, FPGS, GANAB, GART, GEMIN2, GGNBP2, GHRHR, GLYATL3, GNPNAT1, GOLGA6L6, GON4L, GPHRA, GPI, GPR61, GPSM2, GTF2H2, GTF3C3, H2AC17,
H2BC18, H2BC21, H3-5, H3C11, H3C12, H3C8, HAO2, HJV, HNRNPA2B1, HSPA13, HYI, IGFBP3, ILK, INHBA, INTS12, IPO5, IPPK, IST1, ITGAV, JAK1, KBTBD2, KCNC1, KCND3, KCNK4, KCNS1,
KCTD10, KDELR1, KDELR2, KDSR, KIF21B, KIF22, KIF2C, KLF7, KNTC1, KRT17, LCMT1, LEMD2, LIN7C, LSM10, LST1, LURAP1, MAPRE1, MARK2, MDC1, MED23, MED24, MED31, MPI, MPLKIP, MRGPRX1,
MT2A, MTRNR2L1, MTURN, MYCBP, MYL7, NAA30, NAMPT, NANS, NCDN, NCOA4, NDUFS3, NFATC2IP, NGLY1, NMNAT1, NPC1L1, NPIPA5, NPIPB5, NSRP1, NUDT16L1, NUPR2, OGDH, OR2A1, OR4A47, OR4N2, OST4,
PAGR1, PAICS, PALB2, PAXIP1, PCNT, PDE12, PDE1C, PDZK1IP1, PFAS, PGM3, PGP, PHKG1, PI4KB, PIP5K1A, PITPNB, POC1A, PPCDC, PPP6R3, PRKCSH, PRODH2, PRUNE1, PSAT1, PTTG1, RAB10, RBM4,
RBPJL, RFK, RIIAD1, RNF31, RPIA, RPL13A, RPRD2, RSPH10B2, S100A11, SBK1, SCAF4, SCNM1, SELENBP1, SERINC3, SETD5, SH3BGRL3, SLX1A, SMARCA5, SMCR8, SNRPB2, SOCS3, SOS1, SP2, SPDYE1, SSB,
STT3A, SUCO, SYT7, TADA1, TAF6L, TAX1BP1, TBC1D28, TCP10L, TFAP4, TGIF1, TIPRL, TLCD1, TM2D1, TM9SF4, TMEM61, TMX1, TNS3, TPK1, TPM4, TRAF2, TREML2, TRIM37, TRIT1, TUBD1, TVP23C,
TYMS, UBE2C, UCHL5, UGP2, UQCC2, USP1, UTP6, UXS1, VAC14, VPS16, VPS37C, VPS4A, VPS4B, WDCP, WDR48, WDR88, WIPF3, WRAP53, YJEFN3, YPEL3, ZBTB7A, ZC3H10, ZC3H13, ZGRF1, ZNF24,
ZNF319, ZNF335, ZNRD2
